metallocarboxypeptidase activity (GO:0004181)
Caenorhabditis elegans, WormEnrichr library Coexpression Predicted GO Molecular Function 2018

Set type: genes predicted for the term from their co-expression with genes already linked to it

Genes (127):
ZC190.4, bli-3, mct-3, AC3.5, exc-15, dlk-1, lgc-34, F35H10.10, suro-1, aldo-1, osm-7, Y32F6B.1, dapk-1, nhl-1, ugt-6, glt-1, nhx-8, mrp-3, set-30, kin-2, ZC434.9, gly-8, inx-15, soc-2, nhx-9,
moe-3, C26B9.5, gon-1, cpna-1, gly-5, vha-11, F56F10.1, tax-6, klp-4, Y47G6A.19, pcp-1, fut-8, vha-16, zipt-13, Y16B4A.2, hmit-1.3, trak-1, vha-6, C14H10.3, asb-2, cpz-2, pde-4, prk-2, rfip-1, twk-8,
unc-105, gcst-1, tba-4, unc-82, pcp-2, tdo-2, Y18H1A.9, bus-4, pitp-1, srf-3, unc-36, kvs-5, R12A1.3, bre-1, ptc-3, unc-43, lin-18, mct-4, ctsa-3.1, T16G12.1, C38H2.2, vha-12, him-4, hex-2, F11E6.8,
ugt-46, F22E12.1, pcp-3, lgc-21, lev-11, pept-3, haf-4, T06A4.3, kcc-2, Y32F6A.4, got-1.2, gpa-17, R07E3.1, saeg-1, ugt-48, kin-29, dpy-18, bar-1, tpa-1, tsp-14, slc-36.2, unc-49, lat-2, Y65B4A.2, inx-16,
dpyd-1, famk-1, K02G10.5, nep-2, zyx-1, nhx-2, eps-8, tag-343, pde-6, pept-1, mca-2, haf-9, ugt-17, sdha-1, ccch-1, C18B2.5, sma-5, nkb-3, lgc-43, T10H10.2, mup-2, F02D8.4, ctsa-2, pgp-3, vha-5,
ipp-5, csq-1
